Phenotype: abnormal lipid level
Species: Rattus norvegicus
Database: Rat Genome Database, Mammalian Phenotype annotations
Description: any anomaly in the concentrations of fat-soluble substances (molecules composed of carbon and hydrogen and are characteristically insoluble in water) in the body
Identifier: MP:0001547
Parent terms: is a abnormal lipid homeostasis
Child terms with annotated genes: abnormal triglyceride level (19); abnormal circulating lipid level (26); abnormal corticosterone level (5); abnormal bile salt level (1); abnormal fatty acids level (5); abnormal sterol level (17); abnormal sphingolipid level (2); increased lipid level (19); decreased lipid level (13)

Genes whose perturbation gives this phenotype (1):
- Cebpa (CCAAT/enhancer binding protein alpha): PMID:12865412

Further genes annotated to more specific terms (34):
Nrg1, Gja8, Gck, Srebf1, Mc4r, Ahr, Slc9a6, Htr7, Gla, Glp1r, Kcnj16, Nr4a1, Cfb, Gper1, Pparg, C3, Tspo, Angptl8, Lep, Lamp2, Abcg5, Cd36, Ldlr, Bscl2, Zbtb16,
Lrrk2, Atp7b, Nr3c1, Cyp2j4, Fmr1, Lepr, Dpp4, Apoe, Cyp11b2
